Organism: Homo sapiens
Source: PTMsigDB
Category: kinase substrate sites from in vitro kinase-to-phosphosite screens

Substrates and sites (52):
- PRDX1 (peroxiredoxin 1): S126
- DNM1L (dynamin 1L): S44
- PSMD7 (proteasome 26S subunit, non-ATPase 7): T186
- NUP98 (nucleoporin 98 and 96 precursor): S679; T687
- RPL5 (ribosomal protein L5): T177
- FASN (fatty acid synthase): T1999
- CCT2 (chaperonin containing TCP1 subunit 2): T246
- RPL13 (ribosomal protein L13): S109
- CCT3 (chaperonin containing TCP1 subunit 3): T421
- NME1 (NME/NM23 nucleoside diphosphate kinase 1): S99
- DYNLRB1 (dynein light chain roadblock-type 1): T67
- PSMA5 (proteasome 20S subunit alpha 5): T14
- EIF5 (eukaryotic translation initiation factor 5): T227
- RAN (RAN, member RAS oncogene family): S150
- TPD52L2 (TPD52 like 2): T146
- KLC1 (kinesin light chain 1): T462
- SND1 (staphylococcal nuclease and tudor domain containing 1): S785
- ANXA2 (annexin A2): S26
- TPI1 (triosephosphate isomerase 1): S204
- FTSJ3 (FtsJ RNA 2'-O-methyltransferase 3): S688
- NAP1L4 (nucleosome assembly protein 1 like 4): T58
- TKT (transketolase): S439
- RUVBL2 (RuvB like AAA ATPase 2): T3; T7
- NUCLEOLIN (nucleolin multifunctional protein): T464
- HSP90AB1 (heat shock protein 90 alpha family class B member 1): T637
- RPL8 (ribosomal protein L8): T143
- XPO1 (exportin 1): S450
- PHGDH (phosphoglycerate dehydrogenase): S362
- CAPZB (capping actin protein of muscle Z-line subunit beta): T186
- HSPD1 (heat shock protein family D (Hsp60) member 1): S67; T61
- PLIN3 (perilipin 3): T204
- CTNND1 (catenin delta 1): S230
- MYH9 (myosin heavy chain 9): S1915; S1916
- HSP90AA1 (heat shock protein 90 alpha family class A member 1): S476; T109; T624
- CFL2 (cofilin 2): T88; T91
- RPL24 (ribosomal protein L24): S7
- DDI2 (DDI proteasomal shuttling factor 2): T104
- RPS25 (ribosomal protein S25): S74
- CKB (creatine kinase B): T322
- PKM (pyruvate kinase M1/2): T454
- SNRPA1 (small nuclear ribonucleoprotein polypeptide A'): S212
- CCT4 (chaperonin containing TCP1 subunit 4): S202
- DNAJC9 (DnaJ heat shock protein family (Hsp40) member C9): S215
- CHORDC1 (cysteine and histidine rich domain containing 1): T199
- INF2 (inverted formin 2): T1206
- CFL1 (cofilin 1): T88; T91
- HNRNPH3 (heterogeneous nuclear ribonucleoprotein H3): S167
- PGM1 (phosphoglucomutase 1): S485
- TUBB6 (tubulin beta 6 class V): T72
- SET (SET nuclear proto-oncogene): S140; S141
- TUFM (Tu translation elongation factor, mitochondrial): S116; T107; T430; T433; T278
- HSPA8 (heat shock protein family A (Hsp70) member 8): T158

Kinase: TAOK2 (TAO kinase 2)
